chloroxine
Homo sapiens, DrugCentral

Targets (4):
- ALOX15 (arachidonate 15-lipoxygenase): pIC50 5.62; enzyme
- ALOX5 (arachidonate 5-lipoxygenase): pIC50 5.44; enzyme
- ALOX12 (arachidonate 12-lipoxygenase, 12S type): pIC50 5.72; enzyme
- ALOX15B (arachidonate 15-lipoxygenase type B): pIC50 4.55; enzyme
